Organism: Homo sapiens
Source: DisGeNET, all sources
Class: Disease or Syndrome

Score 0.3 or more (2):
RAB27A, MYO5A

Score below 0.1, mostly text-mined (12):
- MLPH (melanophilin)
- FCGR3A (Fc gamma receptor IIIa)
- FCGR3B (Fc gamma receptor IIIb)
- FGL1 (fibrinogen like 1)
- HPS1 (HPS1 biogenesis of lysosomal organelles complex 3 subunit 1)
- RAB27B (RAB27B, member RAS oncogene family)
- AP3B1 (adaptor related protein complex 3 subunit beta 1)
- VPS39 (VPS39 subunit of HOPS complex)
- SBF2 (SET binding factor 2)
- ORAI1 (ORAI calcium release-activated calcium modulator 1)
- DNAJC21 (DnaJ heat shock protein family (Hsp40) member C21)
- NCR3 (natural cytotoxicity triggering receptor 3)

Disease: Hypopigmentation-immunodeficiency disease
UMLS: C0398794
